# secondary active sulfate transmembrane transporter activity

Organism: Aspergillus nidulans FGSC A4
Source: Gene Ontology annotations
Aspect: molecular function
Evidence codes: IEA electronic annotation

Enables the secondary active transfer of sulfate from one side of a membrane to the other. Secondary active transport is the transfer of a solute across a membrane, up its concentration gradient. The transporter binds the solute and undergoes a series of conformational changes. Transport works equally well in either direction and is driven by a chemiosmotic source of energy. Secondary active transporters include symporters and antiporters.

Genes annotated directly (1):
- ANIA_02730 (sulfate permease sB): enables, IEA

Identifier: GO:0008271
Synonyms: secondary active sulphate transmembrane transporter activity; sulphate porter activity
Parent terms: is a sulfate transmembrane transporter activity; is a secondary active transmembrane transporter activity
